Organism: Drosophila melanogaster
Source: Alliance of Genome Resources disease annotations
Evidence codes: IEA electronic annotation

Associated genes (1):
- Rbcn-3A (Rabconnectin-3A): implicated via orthology, IEA based on DMXL2 (Hsa)

Disease: autosomal dominant nonsyndromic deafness 71
An autosomal dominant nonsyndromic deafness that has material basis in heterozygous mutation in the DMXL2 gene on chromosome 15q21.
Identifier: DOID:0080267
Synonyms: autosomal dominant deafness 71; DFNA71; HEARING LOSS, AUTOSOMAL DOMINANT 71
Parent terms: is a autosomal dominant nonsyndromic deafness
